GO term: mRNA metabolic process
Species: Gallus gallus
Database: Gene Ontology annotations
Description: The chemical reactions and pathways involving mRNA, messenger RNA, which is responsible for carrying the coded genetic 'message', transcribed from DNA, to sites of protein assembly at the ribosomes.
Identifier: GO:0016071
Synonyms: mRNA metabolism
Parent terms: is a RNA metabolic process
Child terms with annotated genes: mRNA processing (293); mRNA catabolic process (89); histone mRNA metabolic process (16); mRNA transcription (24); mRNA modification (19); mRNA methylguanosine-cap decapping (12)
Aspect: biological process
Further genes annotated only to more specific terms: 407
Evidence codes: IEA electronic annotation

Genes annotated directly (3):
- SKIV2L2 (Ski2 like RNA helicase 2): involved in, IEA
- TBRG4 (transforming growth factor beta regulator 4): involved in, IEA
- USP25 (ubiquitin specific peptidase 25): involved in, IEA
